Organism: Sus scrofa
Source: Gene Ontology annotations
Aspect: biological process
Evidence codes: IBA biological aspect of ancestor

Genes annotated directly (1):
- FBXO22 (F-box protein 22): involved in, IBA

Further genes annotated to more specific terms (7):
- MYF6 (myogenic factor 6)
- ACTN3 (actinin alpha 3)
- MYOG (myogenin)
- MYOD1 (myogenic differentiation 1)
- FRMD4B (FERM domain containing 4B)
- SHOX2 (SHOX homeobox 2)
- MYF5 (myogenic factor 5)

GO term: regulation of skeletal muscle fiber development
Any process that modulates the frequency, rate or extent of skeletal muscle fiber development. Muscle fibers are formed by the maturation of myotubes. They can be classed as slow, intermediate/fast or fast.
Identifier: GO:0048742
Synonyms: regulation of skeletal muscle fibre development; regulation of skeletal myofiber development; regulation of skeletal myofibre development
Parent terms: is a regulation of myotube differentiation; is a regulation of cell development
Regulates: regulates skeletal muscle fiber development
Child terms with annotated genes: positive regulation of skeletal muscle fiber development (7)
